Set: Trachea-ciliated Cell
Species: Homo sapiens
Database: Enrichr library Tabula Sapiens
Set type: marker genes of a cell type
Resource: https://tabula-sapiens-portal.ds.czbiohub.org/

Genes (100):
ACTG1, AGR3, ANXA1, ANXA2, ATP5F1E, ATP5IF1, B2M, CALM1, CALM2, CD24, CD59, CD74, CETN2, CFAP144, CFAP276, CIB1, CIMAP1B, CIMAP3, CIMIP1, COX7C, CSTB, DNAAF1, DYNLL1, EEF1A1, ELF3,
FTH1, FTL, GPX4, GSN, GSTA1, GSTP1, H3-3A, H3-3B, HLA-B, HLA-C, HLA-DRA, HSP90AA1, HSP90AB1, HSPA8, IGFBP2, IGFBP7, LCN2, LGALS3, MORN2, MT-ATP6, MT-CO1, MT-CO2, MT-CO3, MT-CYB, MT-ND1,
MT-ND2, MT-ND3, MT-ND4, MT-ND4L, MT-ND5, MYL6, NQO1, OMG, PIERCE1, PIGR, PRDX1, PRDX5, PSENEN, PTMA, RPL11, RPL13A, RPL19, RPL28, RPL34, RPL37A, RPL39, RPL41, RPLP1, RPS14, RPS24,
RPS27, RPS27A, RPS28, RPS8, RSPH1, S100A11, S100A2, S100A6, SERF2, SLPI, SMIM22, SOD1, SPMIP6, TMBIM6, TMC5, TMEM190, TMSB10, TPPP3, TPT1, TSPAN1, TUBA1A, TUBB4B, UBB, UFC1, WFDC2
